GOBP_NEGATIVE_REGULATION_OF_EPITHELIAL_CELL_DIFFERENTIATION
Mus musculus, MSigDB 2026.2.Mm, GO biological process

negative regulation of epithelial cell differentiation

Exact source: GO:0030857

Members (58):
Acvrl1, Cav1, Cited1, Csf1r, Ctnnb1, Dll1, Dsg2, Extl3, Ezh2, Foxe3, Foxj2, Foxp1, Foxp4, Frzb, Gdf3, Hes1, Hes5, Hoxa7, Id1, Ifng, Il1a, Jag1, Krt15, Mir7-1, Mmp9,
Msx1, Msx2, Nkx6-3, Nodal, Notch1, Notch4, Osr1, Ovol2, Pax4, Reg3a, Reg3g, Rhob, S1pr3, Sall1, Shoc2, Smo, Sox9, Spred1, Spred2, Spred3, Spry1, Spry2, Srsf6, Stat1, Tbx3,
Tgfb2, Tgfbr1, Trp63, Vegfa, Vhl, Yap1, Zeb1, Zfp800
